Idiopathic thrombocytopenic purpura
Homo sapiens, Enrichr library Rare Diseases AutoRIF Gene Lists

Set type: genes associated with a disease
Resource: https://amp.pharm.mssm.edu/geneshot/

Genes (130):
ABCB1, ABO, ACD, ACR, ADAMTS13, AGA, AIP, APC, APCS, BAD, BAX, BCL2L1, BCR, BID, BMF, C2, C3, C5, CAD, CASP1, CASP3, CASP8, CCK, CD14, CD19,
CD2, CD22, CD24, CD27, CD28, CD34, CD36, CD38, CD4, CD40, CD44, CD46, CD5, CD52, CD80, CD86, CD9, CIC, CRP, CSF3R, CSK, CTLA4, CXCR4, DNMT3B, EFS,
EPO, FAS, FASLG, FCGR2A, FCGR2B, FCGR3A, FOXP3, G6PD, GAN, GATA3, GPI, GPT, HIF1A, HLA-A, HLA-B, HLA-DQB1, HLA-DRB1, HLA-DRB3, HP, IDE, IFNG, IL10, IL11, IL17A, IL17C,
IL17F, IL18, IL1RN, IL21, IL21R, IL27, IL4, IL6, ITCH, JAK2, KIT, KY, LSS, MAG, MAL, MPL, MSC, MYH9, NMS, NODAL, PDC, PDCD1, PF4, PIP, POLE,
POLI, POMC, PTPN22, PTS, RAN, REN, RHD, RHO, RORC, SCD, SCT, SELP, SRI, SSB, SYK, TBX21, TERT, TG, TGFB1, THBS1, TLE5, TLR4, TNF, TNFRSF13B, TNFSF13B,
TPO, TTPA, VDR, VIP, VWF
